ANXA2P2 (Homo sapiens): relations recorded in curated interaction databases

ANXA2P2 interacts with AKT1 (IntAct) [PMID 31980649]; CUL2 (IntAct) [PMID 21145461]; ESR1 (IntAct) [PMID 21182205]; ESR2 (IntAct) [PMID 21951318]; GABARAPL1 (IntAct) [PMID 20562859]; GRB2 (IntAct) [PMID 31980649]; H2AX (IntAct) [PMID 20000738]; HK1 (IntAct) [PMID 29568061]; PEBP1 (IntAct) [PMID 31980649]; RAC1 (IntAct) [PMID 31980649]; RMC1 (IntAct) [PMID 33144569]; SH2D3C (IntAct) [PMID 31980649]; STK4 (IntAct) [PMID 23386615]; USP1 (IntAct) [PMID 19615732]; USP53 (IntAct) [PMID 19615732].